Regulon: NAC046 binding targets (part 2 of 2)
Species: Arabidopsis thaliana
Database: Plant Cistrome DAP-seq (O'Malley et al. 2016)
Family: NAC
Product: NAC domain containing protein 46
GEO sample: GSM1925550
Assay: DAP-seq on PCR-amplified, unmethylated leaf genomic DNA
Peaks: 13094
Target rule: peak summit from 1,000 bp upstream to 200 bp downstream of the gene start

Genes with a peak near their start, continued:
AT4G33467, GLR2.4, AT1G05770, AT5G18030, AT2G18370, NMT1, AT4G05260, BDG1, CYP76G1, AT2G29250, AT4G30050, AT5G43240, AT4G14276, CRF8, AT4G20340, AT1G53542, OFP1, PP2-B1, RAPTOR1, AACT1, AT3G26580, AT4G28460, PLA-I{beta]2, MEE69, GTE3,
AT3G05700, AT3G19240, AT5G38390, FACT, EXO70G2, AT1G48190, CHI, GBF3, GH9B13, AT1G72290, UGT73B4, AT2G33830, AT3G24200, AT3G56760, AT4G21300, AT2G20760, EBS3, AT5G14602, ABCF5, AT1G33925, AT2G04650, CDT1, RALFL9, AT2G04410, AT2G16018,
AT3G32160, GDI2, AT1G64800, AT1G57550, AT5G49350, SRP2, AT2G01310, TOC75-I, AT3G48020, SK19, AT1G74010, UBP22, EMB2785, AT1G44790, AT3G22620, AT1G75090, AT1G26720, AT3G53294, AT5G48205, AT5G35631, AT3G60780, AT4G14990, AT5G41550, AT1G14270, MIF3,
AT2G28720, AT2G26511, AT5G38030, AT5G17110, AT2G24513, AT1G77750, ABCC1, ABCI9, AT1G20970, AT1G21140, HOL2, AT3G57720, AT1G30755, AT3G13010, AT1G28375, SGR2, PRA1.A3, AT3G22150, AT4G23330, THAS1, APK2A, AT5G03480, AT1G10320, AT2G26340, MSL3,
SAG12, GSTU2, MS2, AT3G59210, AT3G46690, PCL1, AT5G24570, OBP4, AT5G18850, GDAP1, AT4G31620, PAP2, AT4G35110, NPR3, AT3G60760, SYP131, AT3G01030, CYP89A2, ERF5, KT5, AT3G55570, scpl28, NAC003, ABC4, OPT5,
AT3G15290, GONST5, AT5G24990, AT3G50910, AT4G30630, TCH2, AT5G55180, AT3G03320, AT1G24060, AT3G16350, AT5G38070, AT1G50680, TTL4, AT3G05390, AT5G46780, AT5G50140, AT2G02900, AT1G28281, AT5G45360, AT3G29310, AGL104, AT5G07820, AT1G18060, AT5G28000, AT5G16110,
AT5G15050, AT3G59490, AT2G45720, TET14, AT4G13530, KAC2, CAC2, SCRL27, AT4G10880, AT2G02103, AT5G52480, AT3G27050, AT4G25290, C/VIF1, AT2G43930, MAP2B, AT5G53635, AT1G51035, AT3G20220, SDG4, HAL3A, AT2G16460, GLY3, AT2G18720, AT5G07610,
AT4G15955, AT1G78420, AT5G54375, AT3G03140, TPS02, DRP4A, ASD2, AT1G26730, AHL1, AT5G25040, PRK5, DGD1, PUT1, NARA5, AT1G34575, UBP14, ZF2, AT5G13760, AT3G24542, RCA, U1A, MYB105, AT5G44550, CKS, AT5G26300,
CYP709B2, AT2G34030, AT3G58210, AT3G59240, AT4G39300, AT3G24614, MCM2, HCF173, TBL11, AT5G57510, AT3G52570, LBD5, AT5G28560, AT4G29560, AT5G06190, AT5G59050, AT1G01390, AT5G11990, CPK29, AT3G02010, SP1L2, AT1G31390, ROPGEF8, ABCG35, AT2G36695,
PEPR1, AT2G07280, AT2G12475, AT4G31460, AT2G42670, AT5G08500, AT5G22545, AT1G25530, AT3G59765, AT5G07152, WHY1, AT5G44630, AT3G62850, AT1G70470, AT4G14342, UBP18, AT5G53600, GSTF12, DML1, AT4G26810, AT3G53490, CW14, AT2G06908, AT3G13403, AT1G67870,
AT4G29103, AT1G80450, AT3G01313, AT3G21590, AT5G67200, AT3G24260, BOR5, AT5G27945, AT3G60770, MYB49, AT4G01130, QUA1, AT4G16000, BRXL1, AT1G76020, AT1G56400, DGS1, AT3G51360, AT5G24750, AT3G61720, AT5G61400, RDUF1, AT2G21780, AT3G54060, AT5G11660,
VAB1, AT1G11915, AT1G71940, ASHR2, GSNAP, AT3G46050, AT4G33980, AT3G12860, AT4G04957, AT4G28430, AT3G03845, AT1G23520, AT5G37540, AT2G21850, YUC4, AT5G25420, WIN2, AT2G31410, AT3G11780, AT3G53820, PIPK11, ERO1, MIR164a, U2B'', AT4G14225,
AT2G14500, AT4G31170, AT5G58000, AT4G29240, AT5G36260, AT3G49725, AT1G20180, AT5G03450, AT5G09820, DEL2, AT3G14431, NRPB3, AT5G37050, AT4G10870, XTR6, HA8, AT4G38560, AT4G09130, MIR172e, CAF2, AT1G13485, AT5G14860, SPHK1, AT5G03440, GLR3.6,
PUM24, AT5G02460, WHY3, AT2G17740, ABCA11, SCAMP4, AT2G37130, ORP3B, AT2G40910, NHL25, AT5G46010, PLP1, AT4G25390, MAP65-2, AT5G53960, AT3G19508, AT5G65205, HSL1, 3BETAHSD/D1, RTM3, AT2G33815, emb1381, MPK20, AT5G42850, AT2G18360,
HDT4, COBL6, AT1G52820, AT4G30670, NADK1, AT4G00600, AT1G70160, HVA22G, AT1G29520, VPS34, AT4G24265, AT4G23432, TBL13, AT2G38900, GUT15, CRR3, AT1G70960, AT3G47660, AT1G10300, GLP4, AT5G03620, AT2G24550, AT1G13760, AT4G38950, AT4G39810,
AT3G49115, AT1G05780, MIR156h, AT1G69400, TRFL4, SWEET2, DRH1, AT4G03370, AT5G62970, TRP1, AT3G51530, AT1G29570, AT1G49740, NSP4, AT3G02430, AT1G22680, ECHIA, AT4G39610, HSBP, AOX1B, AT3G27110, TRM27, AT5G04267, AT1G17970, AT2G43610,
MIR418, AT5G48480, DBE1, AT2G42190, AT4G09440, AT2G38790, MYB68, AT3G48209, KPL, AT3G49810, AT4G00560, AT1G30670, PPD5, POLGAMMA1, AT1G20120, AT1G22870, AT2G29220, CYP86C1, AT5G46680, AT4G17260, AT2G05430, AT3G63320, BLH8, DPD1, AT5G33280,
AT1G04320, ARO1, MYB81, AT3G45210, AT1G10090, AT2G41473, AT5G01150, AT1G77220, AT5G61510, AT3G56410, AT5G67640, NEF1, PAP28, KT1, AT1G58037, EXO70H3, AT4G14730, PIMT2, AT5G40155, AT5G45530, NAP1;4, RLP20, ANX2, AT3G28460, AT1G49110,
AT4G38250, AT5G41605, AT1G10790, AT1G21480, CHLM, AT5G22788, AT5G39430, AT1G56150, AT3G01760, RPS17, AT4G30310, PAE2, NAC048, AT5G59530, AT1G08005, AT1G17910, ENODL3, AT2G31490, AT1G72510, PP2-A8, MMH-1, AT5G20060, CUL3, AT5G05140, AT3G62190,
PYD1, PAP1, GRF2, PYR6, AT1G32190, AT1G06100, UGT76C1, HA4, AT1G01453, APX6, AT1G01840, PREP1, AT3G45390, AT5G18970, GSTU18, AT1G04295, AT5G46530, AT1G67856, AT1G78520, AT2G41170, AT5G25470, AT1G55615, AT1G80170, SMAP2, TUB6,
AT5G43245, RALFL19, AT3G21690, AT1G32910, AT1G31720, CASP5, AT5G46640, RR13, AT4G21250, UGE1, HIK, AT4G12580, AT2G29360, AT5G56980, AT3G49340, AT2G45360, PER1, KCS6, AT3G53990, CESA4, AT2G45990, HSFB4, AT5G20030, AT3G57600, AT1G75070,
AT5G53490, AT5G55950, AT1G49470, AT1G07450, AT1G26650, AT2G23400, AT1G69325, CIPK17, AT3G05150, VSP1, ISU1, AT1G64050, AT1G01830, AT2G31390, AT3G58550, ATRX, AT5G64110, ACR6, BCS1, AT1G78750, AT1G29720, CRK13, AT4G16630, AT3G46630, AT1G79150,
AT1G61540, AT1G42960, AT1G51650, AT5G46440, AT5G14890, AT5G64180, AT2G38350, ATG8B, AT4G39795, AT1G75060, PQL3, BZIP49, AT4G19580, OBP3, RABE1c, AT3G13230, FUT11, BETA-OHASE 2, RK3, AT1G55070, AT1G49520, HSFC1, HB2, AT4G28330, AT5G46000,
AT5G24000, MP, NAMT1, PUB9, NFD4, AT2G23450, URH2, AT4G15810, AT5G13940, AT2G14095, AT1G52347, UGT89B1, AT1G48510, AT3G10970, SBTI1.1, AT5G53700, MYB67, AT5G55270, WRKY62, AT2G01460, AT5G14550, AT1G80850, HCEF1, AT3G03680, AT1G15800,
AT5G61220, AT4G17700, RKD4, AT5G13890, iqd2, RUP1, HMA4, AT3G45220, AT3G55640, AT2G41800, CDC20.1, CRD1, AT1G79660, AT3G01560, AVA-P2, AT2G41040, AT1G24267, AT1G58230, ENA, LCR76, CEL5, AT5G14510, AT4G21926, PS1, AT4G28815,
CEP1, AT1G64380, GOX1, AT3G57960, AT2G19750, AT4G33420, AT1G63340, AT2G42370, GSTU9, ARP2, AT3G11415, CYP94B3, UBQ12, AT2G18090, SUC9, AT1G66940, AT1G33102, BBX9, AT1G03740, IQD26, AT5G40720, ABCA8, AT3G52530, AT5G10980, TRM18,
PSRP6, WAKL5, AT3G56360, AT1G62370, PFK7, AT5G27980, AT4G34220, AT5G48690, CIPK1, ZFHD1, AT4G24070, AT1G13200, NRPD1B, AT1G05210, AT5G16900, AT4G17580, AT3G02590, AT5G28823, AT5G24810, POP2, AT1G78820, PHR1, XTH24, AT4G11970, AT3G63360,
PUP7, AT3G46870, YSL4, EXO70A2, AT1G75340, ACYB-2, MYB16, AT1G55210, AT1G52110, AT5G51500, RBL10, CAT9, AT1G32470, CRK25, AT1G01225, ATG18B, AT5G12100, AT2G42480, AT4G38870, AT3G20720, CCX4, AT2G40230, AT5G48210, AILP1, ARPC3,
CRK14, AT3G51270, AT5G65533, AT5G51110, AT1G15860, HCHIB, RGTB2, LQY1, AT3G58030, ABCI16, AT4G33280, HK3, AT1G74860, AT5G11620, EMB1691, AT1G21925, AT4G31408, AT5G10660, PSKR1, PCK1, AT3G05860, AT5G13225, AT3G46420, SAL1, AT3G03852,
XIC, AT1G02570, AT1G77145, WAK2, AT3G60080, AT2G45920, AT1G74820, AT1G15920, AT3G55190, BRX, STZ, AT1G15470, AT5G26080, AT5G57760, AT4G19770, AT5G01225, NMNAT, AT3G26539, EDA1, AT3G50030, AT4G39780, AT5G05945, AT5G38490, AT1G09870, AT1G34420,
SHB1, EMB1674, AT1G34340, AT4G13820, MYC3, UGT71C4, ABCG16, AT3G19530, AT5G38396, AT2G23790, AT1G29820, AT5G04970, AT5G11830, AT1G75860, AT4G08360, AT3G52330, AT5G07600, GLR2.2, SUVH9, AMY1, AT4G28160, AT1G52470, AT1G56270, PRR5, AT5G66390,
TLL1, AT3G24450, MLO10, AT2G43230, AT1G23000, CDKC;1, AT5G39390, AT2G21440, EMB3135, AT3G57590, AT3G19480, AT1G05450, AT4G19460, AT1G80230, RD19, AT1G55207, AT5G05795, AT1G11370, ELF3, PTEN1, AT3G26130, SDR3, HIR1, AT4G15820, PDV2,
AT5G40945, AT1G22067, MT1C, MAP65-1, U2.3, AT3G53190, AT1G24210, AT5G54010, AT4G14500, AT3G10770, AT5G23550, AT4G17486, AT3G49055, AT3G46650, AT1G02540, AT5G48790, AT4G25580, AT2G17442, AT5G25320, AT4G15563, AT2G42180, PMSR1, AT5G43460, AT5G65130, AT3G12640,
AT5G43450, AT2G46550, AO1, AT1G01320, IPT2, CLPC1, WAKL2, AT5G45630, AT4G29640, XTH17, AT5G52280, AT2G19220, FTSH8, AT3G15770, ALPHA DOX2, AT1G78990, AT3G51730, AT1G50100, cPT9, LpxD2, AT4G05310, AT2G44280, DES-1-LIKE, AT2G14000, AT1G27180,
UNE14, UBC30, AT3G12350, AtS40-3, AT2G01600, AT4G18425, GGPS2, AT2G36430, SAP7, AT2G43480, SCI1, LUL2, AT4G29580, AT2G15128, AT5G59070, STP6, AT3G15359, AT1G74350, EMB2217, EC1.2, AT5G23750, AT3G60050, AT2G18840, AT3G45670, AT4G32790,
EMB3119, AT1G61470, AT5G42010, AT1G55680, AT5G64170, CPK16, AT3G25260, CDC25, AT3G28590, LAC10, AT4G36052, p24delta5, AT1G13990, LIG6, AT1G22660, AT5G46325, AT5G44710, AT3G10320, AT2G27520, DIR6, AT1G77730, AT5G40150, bZIP68, XYLT, AT1G76870,
AT3G22410, AT1G53430, AT4G35030, PERK14, AT3G58250, AT1G50070, AT3G01190, IAA33, GSTU14, AT3G01324, AT1G19540, AT3G15548, SCE1, AT1G60505, REM22, DJ1A, FBH4, AT3G02370, MAN7, AT3G25795, AT4G09070, AT5G64780, AT1G73480, AT1G18960, AT5G45180,
AT1G23780, AT5G27860, PUMP1, AT1G05205, AT1G76110, AT3G46901, AT1G16560, AT4G32960, AT5G10504, AT4G15975, AT1G49870, LGT9, ESP, GH9A1, AT3G57850, AT5G63240, AT1G26420, SKP2B, NRP2, AT1G44780, MYB41, AT3G52830, MGT2, CLE26, CYC1BAT,
AT3G45965, AT3G10780, NOXY2, RTFL8, AT2G38420, AT5G16700, AT2G41480, PSD2, ATE2, AT4G21445, NAC090, ST2B, AT2G39020, AT3G11560, HR4, CYP71B23, AT3G43910, ZAT6, HO4, NAC006, AT3G13610, AT3G46720, AT1G65110, AT3G46086, EPF2,
AT3G23245, GALS1, CRK37, IQD13, HUA2, CHX11, AT3G04250, AT3G57680, AT5G51470, AT4G34770, AT4G39670, AT4G28370, AT2G15345, CAF1, RKD2, SPA3, CYP93D1, AT3G05060, AT4G00170, AT2G16990, AT2G46250, AT3G03847, TPPH, AT5G62440, MIR828,
AT2G20970, DNMT2, AT5G54870, AT3G04180, SKIP1, CGR3, AT5G28210, AT2G37470, hemf2, AT4G00895, AT1G70380, AT1G66660, AT1G28000, EXPA8, AT5G08180, SPT, U6-29, AT4G01935, TOPP6, GRP2B, AT5G42410, AT3G13433, AT3G58400, AT4G14970, MIR416,
AT1G03720, AT1G23530, SRF7, AT5G46490, AT1G21010, MYB120, CYP71A15, TDT, RTFL19, AT4G10080, ATTPPA, AT3G43623, PHB5, AT5G42490, AT2G16890, scpl44, AT2G16530, HB22, CYTC-2, AT5G57000, AT5G45320, AT5G17280, AT1G34050, AT5G37140, AT3G16600,
SQD2, AT2G30942, AT4G19520, AT4G14100, MBP2, AT4G00780, AT1G17160, AT2G30550, AT1G76010, AT3G44620, AT1G03960, TI2, AT4G31805, AT5G60070, ARI9, AT4G30410, TIR1, AGP40, UGT73B3, AT1G48400, AT3G11250, AT2G21760, AT4G30240, CYP86C2, AT2G40450,
ABCI1, IAA31, DAZ1, SK42, AT5G48020, AT2G36200, CRY2, AT5G52330, PSKR2, AT4G03290, AT5G59260, AT1G64330, AT3G11150, AT5G57890, AT1G20225, AT2G07213, RR17, AT5G47590, AT4G03443, PMT2, AT4G37900, FRO5, BSK4, AT3G09860, AT1G19330,
AT4G12382, BBX19, TET13, AT5G43560, AT4G18920, AT1G31790, CEN2, AT4G34920, UGT73C2, ASHH4, AT2G42485, BAM2, WAK3, XRCC3, WDL1, AT2G37700, AT5G37560, AT2G42520, AT3G01450, UMAMIT37, AT5G24080, AT3G23880, CYSC1, AT4G32924, BLOS1,
AT1G49900, AT1G64010, PP2-B10, ASL9, AT2G32500, AT5G04120, AT3G12420, AT4G24910, AT3G01430, AT2G01023, NPC4, AT2G41390, AT3G24517, AT4G20330, AT5G42655, AT5G53620, XTH13, AT5G35950, AT3G63290, AT1G70480, PPT2, ARPC1A, TASIR-ARF, BG3, AT4G24170,
AT5G37210, AT4G23580, AT3G26040, AT2G33390, AT3G46890, ACHT2, CRF9, AT1G75550, AT2G17080, MYB36, BT1, AT1G01170, RGXT3, AT4G16355, AT3G26010, APP1, AT1G11860, AT5G05220, CCH, SARA1A, AT5G17850, HEXO3, AT5G53650, AT3G05300, AT1G19490,
AT4G20100, AT5G24879, AT2G28270, AT1G49800, AT2G14110, AT1G50730, AT5G49990, AT5G64160, AT4G01760, EXPA16, CRK8, PBE1, AT4G15150, PSAF, CYCD1;1, AT1G05240, AT1G09170, AT3G04181, COR27, AT1G50630, B73, GSTU22, AT2G05060, HVA22J, PYL3,
AT5G59540, AT3G18170, AT1G07080, AT1G20920, RFL1, AT5G40690, AT3G11180, AT1G73710, AT5G63180, RIC5, EMB2758, AT1G33670, PGR7, ETP1, AT3G46800, AT4G18900, AT1G76360, NDB2, AT5G45350, AT4G28420, AT1G55140, UCP3, MSI3, LTL1, ECHID,
AT1G20460, AT4G19130, AT2G34450, AT5G19580, ABCA6, AAE15, AT5G13380, AGP12, AT3G19680, ACS8, AT1G11520, GLP7, AT5G17233, AT1G53543, AT4G31510, AT1G26250, AT1G49350, AT5G11820, AT5G40040, AT5G25425, ICDH, AT4G38540, AT2G15325, AT1G20110, AT5G52270,
ABI2, AT3G22690, AT5G16010, CCD8, AT2G30830, TIM10, AT5G49015, AT1G66190, AT2G01480, AT5G48335, AT4G03610, CYP71B9, AT5G45200, ATL63, AT1G53930, WRKY9, AT5G60945, AT3G15604, RAD51B, AT5G54865, AT2G42450, CID13, AT1G63950, TBL4, PTB2,
AT4G30790, AT2G27670, AT3G48200, GTR2, AT5G06420, AT3G02650, CIPK13, NAC004, ALS3, PCB2, AT1G10810, AT1G27480, GNA1, LEA18, AT4G00893, AT3G25930, AT3G27090, FEI2, AT1G17790, AT5G60000, AT3G21338, AT2G46787, AT5G05750, AT2G32820, AT4G10450,
AT4G39680, AT1G57600, KCS19, AT4G31410, AT3G26460, XND1, CYP86C4, AT1G08310, DOGT1, AT1G15810, AT5G13917, AT4G13220, AT3G13672, AT5G11930, AT5G44990, AT4G33740, AT5G03830, AT4G17080, AT1G56690, AT1G33530, AT1G58055, AT4G33970, AT2G30180, MUM2, AT2G04041,
AT4G26370, AT4G37860, AT3G29305, AT4G03827, ACR8, BGLU16, AT2G22420, AT3G52350, YSL6, AT5G50230, AT1G63770, AT3G06640, AT3G09162, AT5G14105, AT5G43390, CYP702A3, AT5G07135, MKK8, CYP96A11, MGL, EDA12, AT5G57060, AT4G37175, AT1G18470, AT1G53780,
eIFiso4G2, PSAE-1, AT3G50400, AT5G05880, AT1G47915, AT5G61340, PAO2, AT5G56560, AT4G32560, AT3G18670, AT1G11684, AT5G11840, AT5G48730, AT5G55350, CYP77A6, MGP4, AT2G04420, cPT5, U3B, AT5G09770, AT1G52680, MIR867, UGT73C6, PAP6, AT4G27880,
AT3G23420, AT1G21975, AT5G18090, BAP2, AAP7, GSTF7, AT1G74490, AT4G37810, AT1G03670, AT5G19150, SCRL23, AT2G43030, AT5G25102, AT3G43950, AT3G15534, GLYI4, AT3G19230, AT5G55055, APC11, AT3G12345, AT2G03460, ENODL4, AT4G08160, AT4G08740, AT1G52780,
ORP4B, RUB1, AT5G67540, AT3G50640, AT5G37200, ARI16, AT3G01202, AT2G26470, DG1, VDD, AT3G15680, AT1G56380, AT1G26590, STI, AT5G54860, BETA-OHASE 1, RPL24A, AT5G16420, AT5G52580, SAG29, SERAT2;1, SE, AT2G22520, AT1G15590, UBQ10,
CNGC9, AT1G53785, AtATG18a, AT4G25160, CAT3, AT3G45710, AT3G52565, AT1G23270, AT3G09505, LRX1, AT5G23710, AT4G16748, emb2742, COBL10, AT2G25800, AT1G62790, AT3G12835, AT2G45180, SCO3, AT1G75140, CPK22, MBD8, ANNAT4, PLSP1, AT1G21790,
AT3G53550, AT5G55110, FAP1, AT5G66790, AT3G52480, AT1G53541, AT1G08790, AT3G50674, ERL1, AT3G50270, AT1G43010, AT5G62460, AT2G32070, AT1G09880, ATL1F, AT2G44930, AT1G03220, AT3G28510, AT1G23200, ALPHA-VPE, RFC1, AT3G60670, AT4G13840, VAMP721, PnsB1,
AT4G04090, AT1G62170, GAUT12, BHLH92, AT5G05050, AT5G26100, AT4G24320, AT5G51260, AT5G56520, AT1G70900, AT1G16905, AT5G60060, AT2G26800, AT1G65780, GEX1, LBD22, EMS1, AT1G09390, AT5G02505, AT5G04760, AT2G17760, AT5G42050, AT3G09550, AT5G06740, AT4G26255,
AT1G01180, AT4G05265, AT1G09310, GAMMA-VPE, AT1G13930, AT1G07030, WRKY25, AGP19, TSO1, AT4G16230, AT4G35720, AT1G72790, SYP73, AT4G14310, AT4G25330, AT1G67238, AT1G21400, AT1G78010, PRR9, AT3G06270, GolS4, ZIP11, AT1G29120, sks10, AT4G09110,
AT1G59722, HB20, APA1, AT1G33030, AT5G57960, AT1G21350, AT1G21470, IDH-V, AT4G35850, NDA2, AT4G01610, AT4G24440, AT1G26320, AT5G02180, AT3G02670, AT1G33640, BUB3.1, AT4G03298, NUDX14, AT3G01620, AT2G43250, AT3G48840, AT2G02640, AT5G55460, BLH3,
PRA1.A1, RPL27, AT4G03600, AT3G22600, AT1G77480, AT1G52550, AT1G66480, AT5G64460, AT5G35660, AT5G25430, AT2G45910, RBP1, AT2G42750, AT5G18160, AT3G05746, AT2G37140, XTH19, AT1G02470, MIR163, AT3G62590, AT1G66130, IMPA-5, AT1G65180, TOP1BETA, AT1G26390,
AT1G13480, AT3G25840, SS2, AT3G48210, AT2G36600, AT1G23510, AT5G60260, GFAT, ICK5, AT1G01300, AT1G12850, AT1G48195, AT5G43066, AKR2, AT1G33880, PTAC2, AT5G25560, AT5G33370, SAUR68, AT5G38570, CNGC16, CYP76C4, CLPP5, BGLU7, AT3G57950,
EMB1270, AT3G16851, AT5G65370, AT1G26400, AT5G16870, AT4G01355, AT5G49900, UGE3, AT1G22430, AT3G44006, AT5G47660, MIR172d, AT5G53640, AT2G47880, AT4G34330, RPH1, NSP3, ENODL20, AT1G49560, AT5G18320, AT1G53815, MIR822, AT5G48660, AIB, AT3G19790,
TRXF2, AT1G52220, AT1G62981, AT5G16880, AT2G44130, CYCP4;3, AT1G21695, AT4G18080, ATG8E, HSP17.4, UMAMIT36, AT2G18630, PRA7, AT5G05510, PHS1, AT3G11110, AT1G66430, AT4G36700, NACA5, AT2G23690, AT1G07728, AT3G01010, WNK5, AT5G38400, SULTR4;1,
AT2G03610, AT1G06148, AT3G45230, AT5G13350, AT1G27470, AGP23, AT1G26970, AT5G59060, AT5G05965, AT3G45760, AT5G17250, AT3G08790, AT4G31248, AT3G03890, AT1G30750, AT3G44400, AT4G29570, ABCG23, AT2G21920, AT1G79520, AT2G02720, CKI1, AT3G60490, CEG, AT5G13340,
AT4G14530, AT3G25597, NF-YB11, AT3G13432, AT1G50890, AT1G67855, CA2, AT3G09320, AT1G79529, AT2G34820, CYP79C1, AT1G55240, AT2G17660, AT5G42640, AT5G18661, AT3G13310, AT4G37030, AT1G03510, AT5G06810, AKR4C8, PDE318, MIR846, AT3G08910, AT5G50970, AT1G66100,
AT4G17420, AT5G26130, AT4G17240, AT3G18530, GSL09, AT5G22190, AT4G35810, ChiC, BCAT-1, MES10, PYL7, IAA13, AT3G04200, AT1G68110, AT3G02330, AT4G26380, AT1G61440, KAN, AT1G22690, GTE2, AT5G45973, AT5G38940, ENODL18, AT3G60328, AT5G59390,
AT3G61260, AT2G22270, AT5G41774, AT3G17900, AT4G22592, AT5G65535, NYC1, FUS3, AT1G57720, DCL4, AT3G52605, AT5G39230, AT1G64910, AT3G60090, AT2G17787, AT4G31250, AT1G44478, AT3G21781, AT3G19900, AT3G32040, AT1G28700, CASP4, RLP24, AT2G31480, NDT1,
GER1, AT1G49000, AT3G47180, AT5G56160, EIL3, RUG3, DAD1, PELPK2, AT1G30830, PMT1, AT1G70550, AT4G30940, AT5G37970, AT4G11700, AT3G48070, AT3G10590, BAG2, NAC2, AT5G55980, MEF20, AT5G03944, AT5G63225, OZF2, AT5G02021, AT4G39290,
AT5G11500, AT5G12300, RKD5, AT3G08670, AT3G20978, CAP1, GRP17, AT5G52880, SWI1, AT5G10770, AT5G02830, PEX11D, AT5G62300, AT3G15700, NATA1, GSTF4, AT4G39615, PWD, ARV1, AT4G12617, AT4G37420, AT5G60800, AT4G39530, AT4G25020, TRFL1,
AT5G66840, EXP3, CR88, AT5G58840, AT2G27090, ASG5, AT4G31010, PARC6, AT2G21230, AT2G37150, UBP26, RIC2, AT5G52490, AT1G31150, AT3G51390, NAS1, HAM1, AT3G52320, AT3G20200, PRXCA, CYP71B38, AT4G14345, AT5G41810, AT3G57640, AT5G19870,
AT3G05350, IRT3, AT2G30320, AT2G22620, AT1G65120, AT5G43410, NHX6, GSTU1, SQS2, ENODL9, AT4G10860, AT2G02970, AT3G56740, ARI12, GPAT1, AT3G58020, AT1G23830, AO4, AT4G10270, AT4G28150, AT3G54000, UGD2, AT3G18950, AT5G20885, AT1G27700,
AT3G59910, AT4G36010, AT1G24200, AT1G80720, ACT9, FKBP13, CIP4, SWEETIE, AT3G46770, AT3G27025, AT4G32480, AT1G55175, AT4G29960, AT4G21770, AT2G22060, RPD1, AT2G40240, AT2G41415, AT1G65170, AT4G08280, AT4G21705, PLC2, AT1G77790, AT3G55890, AT3G44780,
AT3G54290, AT1G64020, AT4G16790, GATA10, AT3G22520, CYCA3;3, PRA8, ACBP2, AT1G06645, U2.2, AT3G48450, AT3G52460, PI, ALMT12, AT5G51930, CYP71B7, NAC052, AT1G26797, AT3G47070, ERG28, AT3G13404, AT1G29025, UGT72E2, CYP704B1, AT2G21220,
TSA1, RNS1, AT4G29630, AT5G65360, AT1G16770, AT2G30032, AT5G18490, SCP2, VPS9B, MGT1, AT1G64583, AT1G08040, AT4G14226, AT1G73320, CRK31, AT3G13500, AT5G24010, AT5G55450, AT4G02610, AT2G35795, AT3G19320, AT5G11325, VSR7, MIR864, AT1G20170,
XIE, AT4G27290, MEE48, SLAH1, AT3G56580, AT1G24580, AT5G51380, RLP40, AT4G34419, AT3G49051, AT1G50740, AT2G43960, SPPL5, CRK36, AT5G33421, AT5G50890, HDG4, LAP3, AT1G11850, HBT, HAC12, AT5G17760, AT3G54250, CAX6, AT3G05905,
AT1G69710, AT1G29760, EPR1, PIMT1, AT1G23810, AT1G14250, AT2G18900, CDR1, AT3G23060, AT2G36440, TIM17-1, AT5G14990, AT3G61300, GSO1, AT1G29200, XTH18, AT2G42005, SK10, AT1G70030, AT2G41231, NAC6, GulLO7, AT3G52760, AT4G16260, AT4G17210,
AT4G23510, CPK26, AT1G10800, AT1G14205, WRKY27, OLEO2, AT3G19330, AT4G05494, AT1G73630, AT5G61890, AT1G44080, AT3G09950, AT1G21529, AT4G14370, NUDT10, AT1G29100, VPS24.1, HIS1-3, RSW10, AT2G24380, AT1G07190, AT1G31960, CIPK18, AT4G30650, AT1G74830,
AT2G40004, UGT88A1, NAKR3, AT2G45406, AT3G14200, AT1G60750, AT5G03590, MYB3, AT2G37540, AT1G68960, AT1G02260, ARA7, AT3G08620, EP1, AT1G64460, AT1G19470, AT4G36130, CLL1, SLG1, CLE1, emb1513, RLP55, ZAT11, SUVR2, AT2G36210,
AT1G47610, AT4G19800, AT4G22265, AT5G03452, AT4G08450, AT2G18330, AT1G57565, ABCG41, AT5G26330, AT1G50220, LEA3, AT2G19710, AT5G53380, cpHsc70-2, MSRB7, AT1G51970, ATL4H, AT2G21510, AT1G10340, AT1G02760, AT4G18540, AT2G32130, AT5G46600, PAB1, AT4G22310,
SVL3, AT3G02420, MYB15, AT3G07070, AT2G29860, ATLIG4, GCL2, AT3G57790, LINC4, AT2G48060, MYA2, AT1G69572, RPS15, AT3G45540, MRN1, AT4G14480, AT2G29820, AT2G05330, GGP3, VEL1, AT2G45670, AT3G56350, AT2G34890, AT5G22210, AT2G47210,
AT4G19370, LOG5, CYP71A25, TT1, AT3G62400, GPAT5, AT2G46170, AT3G11310, AT1G05615, AT3G02100, AT1G17960
